Compound: PD182285
Species: Homo sapiens
Database: Probes & Drugs

Targets (16):
- GABRB1 (gamma-aminobutyric acid type A receptor subunit beta1): biochemical pActivity 6.09
- GABRA4 (gamma-aminobutyric acid type A receptor subunit alpha4): biochemical pActivity 6.09
- GABRA3 (gamma-aminobutyric acid type A receptor subunit alpha3): biochemical pActivity 6.09
- GABRA6 (gamma-aminobutyric acid type A receptor subunit alpha6): biochemical pActivity 6.09
- GABRB3 (gamma-aminobutyric acid type A receptor subunit beta3): biochemical pActivity 6.09
- GABRA2 (gamma-aminobutyric acid type A receptor subunit alpha2): biochemical pActivity 6.09
- GABRP (gamma-aminobutyric acid type A receptor subunit pi): biochemical pActivity 6.09
- GABRQ (gamma-aminobutyric acid type A receptor subunit theta): biochemical pActivity 6.09
- GABRA5 (gamma-aminobutyric acid type A receptor subunit alpha5): biochemical pActivity 6.09
- GABRE (gamma-aminobutyric acid type A receptor subunit epsilon): biochemical pActivity 6.09
- GABRG2 (gamma-aminobutyric acid type A receptor subunit gamma2): biochemical pActivity 6.09
- GABRB2 (gamma-aminobutyric acid type A receptor subunit beta2): biochemical pActivity 6.09
- GABRD (gamma-aminobutyric acid type A receptor subunit delta): biochemical pActivity 6.09
- GABRA1 (gamma-aminobutyric acid type A receptor subunit alpha1): biochemical pActivity 6.09
- GABRG1 (gamma-aminobutyric acid type A receptor subunit gamma1): biochemical pActivity 6.09
- GABRG3 (gamma-aminobutyric acid type A receptor subunit gamma3): biochemical pActivity 6.09
